CALCOCO1 (Homo sapiens): relations recorded in MSigDB transcription factor motif sets

CALCOCO1 has its expression controlled by BPTF; ETS2; FOXA1; FOXJ2; JUN; MAZ; NHLH1; PAX2; PAX4; PPARA; REL; RELA; REPIN1; RUNX1; SP1; SPZ1; STAT6; TEAD1; ZHX2.